GO term: 2-hydroxy-dATP hydrolase activity
Species: Saccharomyces cerevisiae S288C
Database: Gene Ontology annotations
Description: Catalysis of the reaction: 2-hydroxy-dATP + H2O = 2-hydroxy-dAMP + H+ + diphosphate.
Identifier: GO:0106378
Parent terms: is a nucleoside triphosphate diphosphatase activity
Aspect: molecular function
Evidence codes: EXP inferred from experiment; IEA electronic annotation

Genes annotated directly (1):
- PCD1 (8-oxo-dGTP diphosphatase): enables, EXP PMID:15475388; IEA
